# regulation of COPII vesicle uncoating

Organism: Sus scrofa
Source: Gene Ontology annotations
Aspect: biological process
Evidence codes: IEA electronic annotation

Any process that modulates the frequency, rate or extent of COPII vesicle uncoating, the process in which COPII vesicle coat proteins are disassembled, and released.

Genes annotated directly (1):
- SHISA5 (shisa family member 5): involved in, IEA

Identifier: GO:0090111
Parent terms: is a regulation of protein-containing complex disassembly
Regulates: regulates COPII vesicle uncoating
